Organism: Sus scrofa
Source: Gene Ontology annotations
Aspect: biological process
Evidence codes: IBA biological aspect of ancestor; IEA electronic annotation

Genes annotated directly: involved in, IEA; IBA (6):
- EAF1 (ELL associated factor 1)
- EAF2 (ELL associated factor 2)
- LEO1 (LEO1 homolog, Paf1/RNA polymerase II complex component)
- TCEA1
- TCEA2
- TCEA3

Genes annotated directly: involved in, IEA (19):
ELL3 ELL RAD54L2 ENY2 CDC73 POLR2F POLR2G ELOA POLR2I POLR2K POLR2M ELL2 A0A5G2QB68 PAF1 SETD2 POLR2B ELOB GTF2F1 GTF2F2

Genes annotated directly: involved in, IBA (4):
ELOF1, PCID2, TCEANC2, TCEANC

Genes annotated directly: involved in, IBA; IEA (4):
CTR9 SUPT4H1 SUPT5H SUPT6H

Further genes annotated to more specific terms (10):
- BRD2 (bromodomain containing 2)
- SART3 (spliceosome associated factor 3, U4/U6 recycling protein)
- GLYR1 (glyoxylate reductase 1 homolog)
- HIRA (histone cell cycle regulator)
- SUPT16H (SPT16 homolog, facilitates chromatin remodeling subunit)
- BRD3 (bromodomain containing 3)
- SSRP1 (structure specific recognition protein 1)
- EPOP (elongin BC and polycomb repressive complex 2 associated protein)
- USP15 (ubiquitin specific peptidase 15)
- ASF1A (anti-silencing function 1A histone chaperone)

GO term: transcription elongation by RNA polymerase II
The extension of an RNA molecule after transcription pausing and promoter clearance at an RNA polymerase II promoter by the addition of ribonucleotides catalyzed by RNA polymerase II.
Identifier: GO:0006368
Synonyms: RNA elongation from Pol II promoter; transcription elongation by RNA polymerase II promoter; transcription elongation from RNA polymerase II promoter
Parent terms: is a DNA-templated transcription elongation; part of transcription by RNA polymerase II
Child terms with annotated genes: maintenance of transcriptional fidelity during transcription elongation by RNA polymerase II (1); transcription elongation-coupled chromatin remodeling (12)
